Organism: Mus musculus
Source: MSigDB 2026.2.Mm, Mammalian Phenotype Ontology

Members (14):
Agr2 Apc Cftr Ednrb Hoxa13 Kit Rfx6 Sall1 Slc4a4 Slit3 Smad3 Spry2 Stk11 Vipr1

Gene list: MP_INTESTINAL_OBSTRUCTION
any impediment, blockage, or reversal of the normal flow of the intestinal contents toward the anus
Exact source: MP:0003270
